GSK2250665A
Homo sapiens, Probes & Drugs

Targets (13):
- ITK (IL2 inducible T cell kinase): biochemical pActivity 9.2
- SRC (SRC proto-oncogene, non-receptor tyrosine kinase): biochemical pActivity 7.4
- CAMKK2 (calcium/calmodulin dependent protein kinase kinase 2): biochemical pActivity 6.7
- TXK (TXK tyrosine kinase): biochemical pActivity 7.1
- BTK (Bruton tyrosine kinase): biochemical pActivity 6.5
- TEC (tec protein tyrosine kinase): biochemical pActivity 6.6
- EGFR (epidermal growth factor receptor): biochemical pActivity 6.2
- LCK (LCK proto-oncogene, Src family tyrosine kinase): biochemical pActivity 6.95
- BMX (BMX non-receptor tyrosine kinase): biochemical pActivity 6.8
- IRAK4 (interleukin 1 receptor associated kinase 4): biochemical pActivity 8.4
- INSR (insulin receptor): biochemical pActivity 6.8
- LRRK2 (leucine rich repeat kinase 2): biochemical pActivity 6.4
- AURKB (aurora kinase B): biochemical pActivity 6.4
